Gene set: ANGIOTENSIN-CONVERTING ENZYME INHIBITOR INTOLERANCE
Species: Homo sapiens
Database: Enrichr library GWAS Catalog 2025
Set type: genes mapped to variants associated with a trait
Resource: https://www.ebi.ac.uk/gwas

Genes (36):
MACROH2A2 STXBP5 SNX7 LMO4 TNS3 ANKS1B RTN4RL1 RSPRY1 SAP30L NYAP2 PTGDR HPGDS LARGE1 PSMF1 LPCAT2 APC FAM135B RBFOX3 ATP6V0E2 GABRG2 LIPG CNTNAP2 ANAPC10 MEIS2 PNP
OTUD4 TG NR1D2 ACOT11 NXPH1 SH2B1 STIM2 MBOAT1 ASIC2 COP1 PIP5K1B
